Organism: Homo sapiens
Source: Harmonizome dataset Sanger Dependency Map Cancer Cell Line Proteomics
Set type: cell line
Association: gene-cell line associations by differential expression of genes across cell lines
Measurement: protein expression by mass spectrometry

Higher abundance (100):
- KIAA0586 (KIAA0586)
- ISLR2 (immunoglobulin superfamily containing leucine rich repeat 2)
- MPHOSPH8 (M-phase phosphoprotein 8)
- CFAP70 (cilia and flagella associated protein 70)
- APOB (apolipoprotein B)
- ASCL4 (achaete-scute family bHLH transcription factor 4)
- ZC3H7B (zinc finger CCCH-type containing 7B)
- TMEM97 (transmembrane protein 97)
- SDHA (succinate dehydrogenase complex flavoprotein subunit A)
- AGPAT2 (1-acylglycerol-3-phosphate O-acyltransferase 2)
- ARID5B (AT-rich interaction domain 5B)
- ZNF462 (zinc finger protein 462)
- SLC8A1 (solute carrier family 8 member A1)
- RAP2C (RAP2C, member of RAS oncogene family)
- SLC25A6 (solute carrier family 25 member 6)
- SPTY2D1 (SPT2 chromatin protein domain containing 1)
- ORC3 (origin recognition complex subunit 3)
- LMTK2 (lemur tail kinase 2)
- VGF (VGF nerve growth factor inducible)
- GNG8 (G protein subunit gamma 8)
- ACADL (acyl-CoA dehydrogenase long chain)
- LAMB1 (laminin subunit beta 1)
- CHMP5 (charged multivesicular body protein 5)
- CHI3L1 (chitinase 3 like 1)
- POLR2D (RNA polymerase II subunit D)
- EEPD1 (endonuclease/exonuclease/phosphatase family domain containing 1)
- NPC1 (NPC intracellular cholesterol transporter 1)
- BAK1 (BCL2 antagonist/killer 1)
- PPP1R12C (protein phosphatase 1 regulatory subunit 12C)
- KRAS (KRas proto-oncogene, GTPase)
- PPP2R2A (protein phosphatase 2 regulatory subunit Balpha)
- FAM89A (family with sequence similarity 89 member A)
- PPDPF (pancreatic progenitor cell differentiation and proliferation factor)
- CHPF (chondroitin polymerizing factor)
- EPHX1 (epoxide hydrolase 1)
- EXOC2 (exocyst complex component 2)
- FKBP7 (FKBP prolyl isomerase 7)
- TTC4 (tetratricopeptide repeat domain 4)
- BEX4 (brain expressed X-linked 4)
- GNAI1 (G protein subunit alpha i1)
- COX7C (cytochrome c oxidase subunit 7C)
- DDX60 (DExD/H-box helicase 60)
- TGM3 (transglutaminase 3)
- CMC1 (C-X9-C motif containing 1)
- AHCTF1 (AT-hook containing transcription factor 1)
- MRI1 (methylthioribose-1-phosphate isomerase 1)
- HBB (hemoglobin subunit beta)
- HSPA13 (heat shock protein family A (Hsp70) member 13)
- MYLK (myosin light chain kinase)
- SIRAL1 (SIR2 antiphage like 1)
- ABLIM3 (actin binding LIM protein family member 3)
- PITPNA (phosphatidylinositol transfer protein alpha)
- PPP4R2 (protein phosphatase 4 regulatory subunit 2)
- ANLN (anillin, actin binding protein)
- LONP2 (lon peptidase 2, peroxisomal)
- PCIF1 (phosphorylated CTD interacting factor 1)
- SMAD3 (SMAD family member 3)
- VPS37C (VPS37C subunit of ESCRT-I)
- KNG1 (kininogen 1)
- KMT2D (lysine methyltransferase 2D)
- RAPGEF4 (Rap guanine nucleotide exchange factor 4)
- SLC12A7 (solute carrier family 12 member 7)
- RAB33B (RAB33B, member RAS oncogene family)
- BAZ1B (bromodomain adjacent to zinc finger domain 1B)
- SEC61A1 (SEC61 translocon subunit alpha 1)
- HIP1 (huntingtin interacting protein 1)
- ENG (endoglin)
- PET100 (PET100 cytochrome c oxidase chaperone)
- HSDL1 (hydroxysteroid dehydrogenase like 1)
- ARFGAP2 (ARF GTPase activating protein 2)
- CALU (calumenin)
- FAM20C (FAM20C golgi associated secretory pathway kinase)
- SNX9 (sorting nexin 9)
- SUN2 (Sad1 and UNC84 domain containing 2)
- HIBADH (3-hydroxyisobutyrate dehydrogenase)
- MTOR (mechanistic target of rapamycin kinase)
- BOLA3 (bolA family member 3)
- DYNLL1 (dynein light chain LC8-type 1)
- SYNE1 (spectrin repeat containing nuclear envelope protein 1)
- TXN2 (thioredoxin 2)
- ABHD12 (abhydrolase domain containing 12, lysophospholipase)
- NOM1 (nucleolar protein with MIF4G domain 1)
- COXFA4 (cytochrome c oxidase associated subunit FA4)
- CCDC175 (coiled-coil domain containing 175)
- DYNC2H1 (dynein cytoplasmic 2 heavy chain 1)
- SLC16A1 (solute carrier family 16 member 1)
- ABCC1 (ATP binding cassette subfamily C member 1 (ABCC1 blood group))
- FSAF1 (40S small subunit processome assembly factor 1)
- COX11 (cytochrome c oxidase copper chaperone COX11)
- KANK2 (KN motif and ankyrin repeat domains 2)
- NSMCE4A (NSE4A component of SMC5/6 complex)
- RPRD2 (regulation of nuclear pre-mRNA domain containing 2)
- GTF2H1 (general transcription factor IIH subunit 1)
- ELP3 (elongator acetyltransferase complex subunit 3)
- GNB2 (G protein subunit beta 2)
- COX7A2 (cytochrome c oxidase subunit 7A2)
- SETX (senataxin)
- AHSG (alpha 2-HS glycoprotein)
- LCLAT1 (lysocardiolipin acyltransferase 1)
- DNAJC15 (DnaJ heat shock protein family (Hsp40) member C15)

Lower abundance (98):
- AKAP17A (A-kinase anchoring protein 17A)
- AKT1S1 (AKT1 substrate 1)
- ALDH5A1 (aldehyde dehydrogenase 5 family member A1)
- AMOTL1 (angiomotin like 1)
- AQR (aquarius intron-binding spliceosomal factor)
- ARL2BP (ARF like GTPase 2 binding protein)
- ASPSCR1 (ASPSCR1 tether for SLC2A4, UBX domain containing)
- BOD1L1 (biorientation of chromosomes in cell division 1 like 1)
- BPIFB2 (BPI fold containing family B member 2)
- C12orf43 (chromosome 12 open reading frame 43)
- C19orf47 (chromosome 19 open reading frame 47)
- C5orf15 (chromosome 5 open reading frame 15)
- C8orf82 (chromosome 8 open reading frame 82)
- CADM1 (cell adhesion molecule 1)
- CARM1 (coactivator associated arginine methyltransferase 1)
- CASP6 (caspase 6)
- CDC27 (cell division cycle 27)
- CDK9 (cyclin dependent kinase 9)
- CHAF1A (chromatin assembly factor 1 subunit A)
- CLNS1A (chloride nucleotide-sensitive channel 1A)
- COG6 (component of oligomeric golgi complex 6)
- COMMD2 (COMM domain containing 2)
- COPS2 (COP9 signalosome subunit 2)
- CRNKL1 (crooked neck pre-mRNA splicing factor 1)
- CTSZ (cathepsin Z)
- DAZAP1 (DAZ associated protein 1)
- DDAH1 (dimethylarginine dimethylaminohydrolase 1)
- DDX20 (DEAD-box helicase 20)
- DHX57 (DExH-box helicase 57)
- DNAJB4 (DnaJ heat shock protein family (Hsp40) member B4)
- DNPH1 (2'-deoxynucleoside 5'-phosphate N-hydrolase 1)
- DPYD (dihydropyrimidine dehydrogenase)
- DUS2 (dihydrouridine synthase 2)
- EFCAB5 (EF-hand calcium binding domain 5)
- EML1 (EMAP like 1)
- EML4 (EMAP like 4)
- ERVK-5 (endogenous retrovirus group K member 5)
- FBXO2 (F-box protein 2)
- FN3K (fructosamine 3 kinase)
- FOSL1 (FOS like 1, AP-1 transcription factor subunit)
- FOXRED1 (FAD dependent oxidoreductase domain containing 1)
- GGCT (gamma-glutamylcyclotransferase)
- GLOD4 (glyoxalase domain containing 4)
- GLYCTK (glycerate kinase)
- GPR107 (G protein-coupled receptor 107)
- GSE1 (Gse1 coiled-coil protein)
- IL1RAP (interleukin 1 receptor accessory protein)
- KCNH1 (potassium voltage-gated channel subfamily H member 1)
- KDM4E (lysine demethylase 4E)
- KIAA1217 (KIAA1217)
- LOC102724603 (uncharacterized LOC102724603)
- LTV1 (LTV1 ribosome biogenesis factor)
- LYPLA1 (lysophospholipase 1)
- MYOZ2 (myozenin 2)
- MYT1L (myelin transcription factor 1 like)
- NAA40 (N-alpha-acetyltransferase 40, NatD catalytic subunit)
- NDUFAF1 (NADH:ubiquinone oxidoreductase complex assembly factor 1)
- NMD3 (NMD3 ribosome export adaptor)
- NOL3 (nucleolar protein 3)
- NRGN (neurogranin)
- NUBP1 (NUBP iron-sulfur cluster assembly factor 1, cytosolic)
- NUDCD1 (NudC domain containing 1)
- NUP42 (nucleoporin 42)
- OTUD4 (OTU deubiquitinase 4)
- PAIP2 (poly(A) binding protein interacting protein 2)
- PPP2CB (protein phosphatase 2 catalytic subunit beta)
- PRMT1 (protein arginine methyltransferase 1)
- PRMT5 (protein arginine methyltransferase 5)
- RAB6B (RAB6B, member RAS oncogene family)
- RABIF (RAB interacting factor)
- RBM26 (RNA binding motif protein 26)
- RBM4B (RNA binding motif protein 4B)
- RUFY1 (RUN and FYVE domain containing 1)
- SCAMP2 (secretory carrier membrane protein 2)
- SIDT1 (SID1 transmembrane family member 1)
- SLBP (stem-loop histone mRNA binding protein)
- SLC6A16 (solute carrier family 6 member 16)
- SNRNP27 (small nuclear ribonucleoprotein U4/U6.U5 subunit 27)
- SORBS3 (sorbin and SH3 domain containing 3)
- SPINT2 (serine peptidase inhibitor, Kunitz type 2)
- SRSF5 (serine and arginine rich splicing factor 5)
- SSU72 (SSU72 homolog, RNA polymerase II CTD phosphatase)
- STK4 (serine/threonine kinase 4)
- STX3 (syntaxin 3)
- TAF8 (TATA-box binding protein associated factor 8)
- TBC1D5 (TBC1 domain family member 5)
- TFIP11 (tuftelin interacting protein 11)
- TM9SF1 (transmembrane 9 superfamily member 1)
- TONSL (tonsoku like, DNA repair protein)
- UBA7 (ubiquitin like modifier activating enzyme 7)
- UBXN6 (UBX domain protein 6)
- UROD (uroporphyrinogen decarboxylase)
- USP8 (ubiquitin specific peptidase 8)
- YIPF6 (Yip1 domain family member 6)
- YTHDC2 (YTH N6-methyladenosine RNA binding protein C2)
- ZNF148 (zinc finger protein 148)
- ZNF644 (zinc finger protein 644)
- ZW10 (zw10 kinetochore protein)

Gene set: SW1088
Link: https://cellmodelpassports.sanger.ac.uk/passports/SIDM01155
